Gene set: Protein Localization to Chromosome, Centromeric Region (GO:0071459)
Species: Homo sapiens
Database: Enrichr library GO Biological Process 2026
Set type: genes annotated to a Gene Ontology biological process
Resource: http://www.geneontology.org/

Genes (19):
- AURKB (aurora kinase B)
- BOD1 (biorientation of chromosomes in cell division 1)
- BUB3 (BUB3 mitotic checkpoint protein)
- CDK1 (cyclin dependent kinase 1)
- CENPA (centromere protein A)
- CHAMP1 (chromosome alignment maintaining phosphoprotein 1)
- CTCF (CCCTC-binding factor)
- H2AC4 (H2A clustered histone 4)
- H2BC11 (H2B clustered histone 11)
- H4C1 (H4 clustered histone 1)
- HASPIN (histone H3 associated protein kinase)
- IK (IK cytokine)
- KNL1 (kinetochore scaffold 1)
- MTBP (MDM2 binding protein)
- RB1 (RB transcriptional corepressor 1)
- SPDL1 (spindle apparatus coiled-coil protein 1)
- TTK (TTK protein kinase)
- ZW10 (zw10 kinetochore protein)
- ZWILCH (zwilch kinetochore protein)
